resistance to chemicals: decreased (3-aminotriazole)
Candida albicans SC5314, Candida Genome Database phenotype annotations

Parent terms: is a resistance to chemicals: decreased

Genes whose perturbation gives this phenotype (2):
- GCN2 (serine/threonine-protein kinase): null, homozygous diploid, classical genetics PMID:16215176
- GCN4 (amino acid starvation-responsive transcription factor): null, homozygous diploid, classical genetics PMID:15701793; null, homozygous diploid, classical genetics PMID:12374745
